positive regulation of vacuole organization
Saccharomyces cerevisiae S288C, Gene Ontology annotations

Any process that activates or increases the frequency, rate or extent of a process involved in the formation, arrangement of constituent parts, or disassembly of a vacuole.

Identifier: GO:0044090
Synonyms: positive regulation of vacuole organisation
Parent terms: is a positive regulation of organelle organization; is a regulation of vacuole organization
Regulates: positively regulates vacuole organization
Child terms with annotated genes: positive regulation of vacuole fusion, non-autophagic (1); positive regulation of autophagosome assembly (9)
Aspect: biological process
Evidence codes: IMP mutant phenotype

Genes annotated directly (1):
- ATG18 (phosphoinositide binding protein ATG18): involved in, IMP PMID:17699591

Further genes annotated to more specific terms (10):
- ATG11 (autophagy protein ATG11)
- ATG17 (protein kinase regulatory subunit ATG17)
- BEM1 (phosphatidylinositol-3-phosphate-binding protein BEM1)
- CDC14 (phosphoprotein phosphatase CDC14)
- CDC55 (protein phosphatase 2A regulatory subunit CDC55)
- PIK1 (1-phosphatidylinositol 4-kinase)
- PPH21 (phosphoprotein phosphatase 2A catalytic subunit PPH21)
- PPH22 (phosphoprotein phosphatase 2A catalytic subunit PPH22)
- RTS1 (protein phosphatase 2A regulatory subunit RTS1)
- YVH1 (tyrosine protein phosphatase YVH1)
